Organism: Mus musculus
Source: Mouse Genome Informatics, Mammalian Phenotype annotations of single-gene genotypes

Genes whose perturbation gives this phenotype (7):
- Stat6 (signal transducer and activator of transcription 6): Stat6<tm1Aki>/Stat6<tm1Aki> PMID:21460847
- Ebi3 (Epstein-Barr virus induced gene 3): Ebi3<tm1Rsb>/Ebi3<tm1Rsb> PMID:12482940
- Il4ra (interleukin 4 receptor, alpha): Il4ra<tm1Fbb>/Il4ra<tm1Fbb> PMID:21460847
- Chi3l1 (chitinase 3 like 1): Chi3l1<tm1Eli>/Chi3l1<tm1Eli> PMID:19414556
- Nfatc2ip (nuclear factor of activated T cells, cytoplasmic, calcineurin dependent 2 interacting protein): Nfatc2ip<tm1.1Glm>/Nfatc2ip<tm1.1Glm> PMID:20133688
- Il25 (interleukin 25): Il25<tm1.1Cdon>/Il25<tm1.1Cdon> PMID:25888259
- Il13 (interleukin 13): Il13<tm1.1Anjm>/Il13<tm1.1Anjm> PMID:9768762; Il13<tm2Anjm>/Il13<tm2Anjm> PMID:9768762

Phenotype: decreased T-helper 2 cell number
reduction in the number of the type of T-helper cell whose cytokine production promotes defense against extracellular parasites and humoral immune responses typical of allergy
Identifier: MP:0008091
Synonyms: decreased helper T cell type 2 cell number; decreased helper T lymphocyte type 2 cell number; decreased helper T-cell type 2 cell number; decreased helper T-lymphocyte type 2 cell number; decreased T helper 2 cell number; decreased TH2 cell number
Parent terms: is a decreased CD4-positive, alpha-beta T cell number; is a abnormal T-helper 2 cell number; is a decreased T-helper cell number
